Organism: Homo sapiens
Source: miEAA, miRPathDB GO Biological process mature

microRNAs (1):
hsa-miR-200c-3p

microRNA set: negative regulation of cellular response to insulin stimulus
